internal mRNA (guanine-N7-)-methyltransferase activity
Bos taurus, Gene Ontology annotations

Catalysis of the reaction: a guanosine in mRNA + S-adenosyl-L-methionine = an N(7)-methylguanosine in mRNA + S-adenosyl-L-homocysteine.

Identifier: GO:0160090
Parent terms: is a mRNA methyltransferase activity
Aspect: molecular function
Evidence codes: IEA electronic annotation

Genes annotated directly (1):
- METTL1 (methyltransferase 1, tRNA methylguanosine): enables, IEA
